# Levorphanol Action Pathway

Organism: Homo sapiens
Source: SMPDB, Enrichment Map gene sets

Genes (30):
- ADRA1A (adrenoceptor alpha 1A)
- ATP1A1 (ATPase Na+/K+ transporting subunit alpha 1)
- ATP1A2 (ATPase Na+/K+ transporting subunit alpha 2)
- ATP1A3 (ATPase Na+/K+ transporting subunit alpha 3)
- ATP1A4 (ATPase Na+/K+ transporting subunit alpha 4)
- ATP1B1 (ATPase Na+/K+ transporting subunit beta 1)
- ATP1B2 (ATPase Na+/K+ transporting subunit beta 2)
- ATP1B3 (ATPase Na+/K+ transporting subunit beta 3)
- ATP1B4 (ATPase Na+/K+ transporting family member beta 4)
- CACNA1A (calcium voltage-gated channel subunit alpha1 A)
- CACNA2D2 (calcium voltage-gated channel auxiliary subunit alpha2delta 2)
- CACNB1 (calcium voltage-gated channel auxiliary subunit beta 1)
- CHRNA4 (cholinergic receptor nicotinic alpha 4 subunit)
- CHRNB2 (cholinergic receptor nicotinic beta 2 subunit)
- DRD1 (dopamine receptor D1)
- FXYD2 (FXYD domain containing ion transport regulator 2)
- GRIN1 (glutamate ionotropic receptor NMDA type subunit 1)
- GRIN2A (glutamate ionotropic receptor NMDA type subunit 2A)
- GRIN3A (glutamate ionotropic receptor NMDA type subunit 3A)
- HTR1A (5-hydroxytryptamine receptor 1A)
- KCND2 (potassium voltage-gated channel subfamily D member 2)
- KCNIP2 (potassium voltage-gated channel interacting protein 2)
- OPRM1 (opioid receptor mu 1)
- PCSK2 (proprotein convertase subtilisin/kexin type 2)
- POMC (proopiomelanocortin)
- SCN10A (sodium voltage-gated channel alpha subunit 10)
- SCN1B (sodium voltage-gated channel beta subunit 1)
- SLC6A2 (solute carrier family 6 member 2)
- SLC6A3 (solute carrier family 6 member 3)
- SLC6A4 (solute carrier family 6 member 4)

Identifier: SMP0000673
